PTPRN2 (Homo sapiens): relations recorded in curated interaction databases

PTPRN2 interacts with ACE2 (BioGRID) [PMID 36057605]; ANKLE2 (IntAct/BioGRID) [PMID 27880917]; ATP2B1 (BioGRID) [PMID 28675297]; BIRC2 (BioGRID) [PMID 33961781]; CCDC8 (BioGRID) [PMID 31343991]; CKAP5 (IntAct/BioGRID/HPRD) [PMID 12421765]; CLCC1 (IntAct/BioGRID) [PMID 27880917]; CUL7 (BioGRID) [PMID 31343991]; CUL9 (BioGRID) [PMID 31343991]; FAM20C (IntAct) [PMID 22582013]; FBXW8 (BioGRID) [PMID 31343991]; FGFR1 (BioGRID) [PMID 33961781]; GCN1 (BioGRID) [PMID 28675297]; GLUD1 (BioGRID) [PMID 28675297]; GOLGA4 (IntAct/BioGRID) [PMID 27880917]; GRB2 (IntAct) [PMID 17474147]; HGS (IntAct/BioGRID) [PMID 27880917]; HID1 (IntAct/BioGRID) [PMID 27880917]; HNRNPL (BioGRID) [PMID 28611215]; HSPA5 (IntAct/BioGRID) [PMID 27880917]; IFI16 (BioGRID) [PMID 31665637]; INTS11 (IntAct/BioGRID) [PMID 27880917]; KRT14 (IntAct/BioGRID) [PMID 27880917]; KRT16 (IntAct/BioGRID) [PMID 27880917]; KRT17 (IntAct/BioGRID) [PMID 27880917].
PTPRN2 interacts with LOXL2 (BioGRID) [PMID 31409639]; LRPPRC (BioGRID) [PMID 28675297]; MON2 (IntAct/BioGRID) [PMID 27880917]; MOSPD2 (IntAct/BioGRID) [PMID 27880917, 33961781]; NDFIP1 (BioGRID) [PMID 33961781]; NR3C1 (IntAct/BioGRID) [PMID 20195357, 31182584]; NUDCD2 (BioGRID) [PMID 32665550]; NUP155 (IntAct/BioGRID) [PMID 27880917]; NUP188 (BioGRID) [PMID 28675297]; NUP205 (BioGRID) [PMID 28675297]; OBSL1 (BioGRID) [PMID 31343991]; ONECUT1 (BIND) [PMID 14988562]; PAK3 (BioGRID) [PMID 33961781]; PSEN1 (BioGRID) [PMID 33961781]; PTPRF (BioGRID) [PMID 33961781]; PTPRN (IntAct/BioGRID) [PMID 28514442, 33961781]; RMND1 (BioGRID) [PMID 28675297]; RNF123 (BioGRID) [PMID 29676528]; SEC11A (BioGRID) [PMID 28675297]; SEC61A1 (IntAct/BioGRID) [PMID 27880917]; SGSM2 (BioGRID) [PMID 33961781]; SNX19 (IntAct/BioGRID) [PMID 27880917]; SOAT1 (BioGRID) [PMID 33961781]; SORT1 (IntAct/BioGRID) [PMID 27880917]; SPCS2 (BioGRID) [PMID 28675297].
PTPRN2 interacts with SPTBN4 (IntAct/BioGRID/HPRD) [PMID 11086001]; SRC (BioGRID) [PMID 33961781]; STAM (IntAct/BioGRID) [PMID 27880917]; STAM2 (IntAct/BioGRID) [PMID 27880917]; STIM1 (IntAct/BioGRID) [PMID 27880917]; TELO2 (IntAct/BioGRID) [PMID 27880917, 28675297]; TMEM186 (BioGRID) [PMID 33961781]; TNFRSF10B (BioGRID) [PMID 33961781]; TNPO1 (BioGRID) [PMID 28675297]; TRIM11 (BioGRID) [PMID 34767673]; TTC27 (BioGRID) [PMID 28675297]; UBQLN4 (IntAct/BioGRID/HPRD) [PMID 16713569]; UQCRC2 (BioGRID) [PMID 28675297]; XIAP (BioGRID) [PMID 33961781]; XPOT (BioGRID) [PMID 28675297].